# transcription by RNA polymerase II

Organism: Candida albicans SC5314
Source: Gene Ontology annotations
Aspect: biological process
Evidence codes: IBA biological aspect of ancestor; IEA electronic annotation; IGI genetic interaction; ISS sequence or structural similarity

The synthesis of RNA from a DNA template by RNA polymerase II (RNAP II), originating at an RNA polymerase II promoter. Includes transcription of messenger RNA (mRNA) and certain small nuclear RNAs (snRNAs).

Genes annotated directly (3):
- SPT6 (chromatin-remodeling histone chaperone): acts upstream of or within, IEA
- CAALFM_C204490WA (uncharacterized protein): acts upstream of or within, IEA | involved in, IBA
- RPB7 (DNA-directed RNA polymerase II subunit): acts upstream of or within, IGI with SGD:S000002812 PMID:14704357; ISS PMID:14704357

Genes annotated directly: involved in, IBA (11):
CAALFM_C107280CA, CAALFM_C112820CA, CAALFM_C403040WA, CAALFM_C403090WA, CAALFM_C404120CA, CAALFM_C405630WA, HFL2, RAD3, RPB11, RPO26, TAF19

Further genes annotated to more specific terms (53):
- CAALFM_C101820CA (TFIIH complex kinase subunit)
- CAALFM_C101590CA (DNA-directed RNA polymerase II subunit RPB2)
- CAALFM_C600640CA (TFIIH/NER complex subunit)
- CAALFM_CR05910WA (uncharacterized protein)
- TAF145 (Taf145p)
- RPB4 (DNA-directed RNA polymerase II subunit)
- CAALFM_C503830CA (chromatin modification protein)
- SSU72 (RNA polymerase II subunit A C-terminal domain phosphatase)
- TAF10
- GCN5 (histone acetyltransferase)
- CAALFM_C303930WA (uncharacterized protein)
- SPT5 (transcription elongation factor)
- CAALFM_C210680WA (uncharacterized protein)
- TSM1 (Tsm1p)
- TFA1 (transcription factor TFIIE subunit)
- TAF12
- TAF12L
- CAALFM_C601920CA (uncharacterized protein)
- CAALFM_CR02970CA (TFIIH/NER complex ATPase/helicase subunit)
- CAALFM_CR04450CA (chromatin modification protein)
- TBP1 (TATA-binding protein)
- CRK1 (cyclin-dependent serine/threonine protein kinase)
- RPO21 (DNA-directed RNA polymerase II subunit RPB1)
- TAF60 (Taf60p)
- RSC4
- KIN28
- RSC2
- CAALFM_C101860WA (transcription elongation factor DST1)
- SPT4
- SUA72 (Sua72p)
- SEN1 (putative DNA/RNA helicase)
- CAALFM_C111910WA (uncharacterized protein)
- CDC68 (chromatin-remodeling protein)
- TOA2 (transcription initiation factor IIA subunit gamma)
- CAALFM_C200220CA (transcription factor IIF subunit)
- CAALFM_C402090CA (exosome non-catalytic core subunit)
- CAALFM_C504640CA (uncharacterized protein)
- CAALFM_CR05560WA (TFIIH/NER complex subunit)
- DCR1 (ribonuclease III)
- TAF4 (Taf4p)
- CAALFM_C207200WA (DNA-directed RNA polymerase II core subunit)
- CAALFM_C201490CA (TFIIH/NER complex subunit)
- TFG1 (transcription factor IIF subunit)
- ELA1 (elongin A)
- CAALFM_C202500WA (TATA-binding protein-associated factor TAF7)
- CTR9
- CAALFM_C103360WA (chromatin-remodeling ATPase)
- CAALFM_C205910WA (uncharacterized protein)
- CAALFM_C110120CA (transcription factor TFIIE subunit)
- CAALFM_C112350WA (exosome catalytic subunit)
- SUA71 (transcription factor TFIIB)
- MED19 (Med19p)
- NCB2 (negative cofactor 2 transcription regulator complex subunit)

Identifier: GO:0006366
Synonyms: transcription from Pol II promoter; transcription from RNA polymerase II promoter
Parent terms: is a DNA-templated transcription
Child terms with annotated genes: transcription initiation at RNA polymerase II promoter (41); transcription elongation by RNA polymerase II (13); termination of RNA polymerase II transcription (8); mRNA transcription by RNA polymerase II (1)
